rhesus
Homo sapiens, Harmonizome dataset GeneRIF Biological Term Annotations

Set type: biological term
Association: gene-biological term associations from literature-supported statements describing functions of genes
Measurement: association by literature curation

Genes (30):
- RLN3 (relaxin 3)
- TLR9 (toll like receptor 9)
- OCLN (occludin)
- F10 (coagulation factor X)
- BST2 (bone marrow stromal cell antigen 2)
- TLR8 (toll like receptor 8)
- TSHR (thyroid stimulating hormone receptor)
- KISS1 (KiSS-1 metastasis suppressor)
- TRIM22 (tripartite motif containing 22)
- MICB (MHC class I polypeptide-related sequence B)
- FGF21 (fibroblast growth factor 21)
- RHCE (Rh blood group CcEe antigens)
- F2 (coagulation factor II, thrombin)
- MCPH1 (microcephalin 1)
- RHD (Rh blood group D antigen)
- FCAMR (Fc alpha and mu receptor)
- CD1D (CD1d molecule)
- ARSA (arylsulfatase A)
- TLR7 (toll like receptor 7)
- TERT (telomerase reverse transcriptase)
- SAMHD1 (SAM and HD domain containing deoxynucleoside triphosphate triphosphohydrolase 1)
- IL21 (interleukin 21)
- APOBEC3B (apolipoprotein B mRNA editing enzyme catalytic subunit 3B)
- TRPA1 (transient receptor potential cation channel subfamily A member 1)
- TRIM5 (tripartite motif containing 5)
- CAV1 (caveolin 1)
- B4GALNT2 (beta-1,4-N-acetyl-galactosaminyltransferase 2 (SID blood group))
- APP (amyloid beta precursor protein)
- CLDN11 (claudin 11)
- GAD2 (glutamate decarboxylase 2)
